Organism: Homo sapiens
Source: ChEA3 tissue library, retina
Content: genes co-expressed with the factor in samples of this tissue

Co-expressed genes (300):
AC000367.1, RP11-99A14.1, RP11-453N18.1, POU5F2, ACSBG1, RP11-484L7.2, SIGLEC15, CARINH, ZNF90P1, ACP7, ZBP1, TIGD1, FAM151B, RP11-308D16.2, C3orf49, GGNBP1, RP11-157K17.5, AKR7L, SYT15, VPS13B, FABP2, RP11-454F8.2, CD160, ZNF621, PCDHGA8,
SLC22A20P, AL365202.1, SERPINA10, NBPF3, SCLY, ASPA, CSMD3, HACD4, PKD2L2, POLR2J2, CCNB3P1, RP11-124L9.2, RP11-64D22.1, AC063976.7, SLC22A25, TNFSF4, ESYT3, RP11-484L7.1, ORC2, AL645728.1, HMGN2P46, METTL8, GVQW1, RP11-10O17.1, C6orf163,
AGO3, RP11-428G5.7, CYP1A2, TEX35, PTGIR, ADGB, AC104304.4, CCDC38, CELP, LCN15, RP11-15J10.9, MRPS5, RP11-491H9.3, TAS2R30, RP11-203I2.2, FAM231D, PFN1P2, GJD4, CLLU1, AC010287.1, FBXW12, RP11-390M11.1, TECRL, IL10, RP11-617J18.1,
IL12RB2, ACSM6, POM121L7P, TTC16, DRC12, LEAP2, B4GALNT2, DELEC1, RP11-1264N5.1, RP11-705C15.2, PRDM14, UBE3D, TERB2, PTPRVP, WDR97, PUS7L, SPDYE10, NDUFB5P1, DLEU1, GTF2IP13, MMP7, METTL21A, ESR2, RP11-483G21.3, APOF,
SLC60A2, ANKRD20A5P, INSL6, RP11-551L14.4, RASEF, CFL1P1, PROX2, AIG1P1, SFXN2, IGSF5, SLC3A1, RPL12P24, AKAP19, ATP6V1G1P7, OAZ3, ART4, USP15, RBM28, EHMT1, CH17-472G23.2, PLG, NEU3, LIN28A, MOGAT3, MBD5,
RP11-358L22.2, AC002429.5, RP11-147I3.1, SPDYE9, TSSC2, ASZ1, RP11-648O15.1, ANKUB1, CASP16P, SRGAP1, GS1-124K5.2, CLDN18, AC009967.3, RP11-451O13.1, F2RL3, AC073333.1, CELA3B, RP11-820K3.3, CDK4P1, KLRG1, MDM4, RP11-526D8.11, CAMKMT, SPATA21, RP11-503N18.5,
DIP2C-AS1, ZNF169, CFAP74, SOD2, SZT2, BTBD9, AMZ1, AFG2A, TBC1D8, SUCLG2P4, KLB, TSEN2, AP003068.18, STAG3L3, ZG16, LILRA6, RP11-1023L17.1, PGBD2, SPRYD4, SHPRH, GPR21, TMPRSS11B, HSPBAP1, ARHGEF38, CHST5,
AMD1P4, RP11-176H8.1, RP11-775J23.2, ZNF26, FAM9C, TMPRSS12, ERVW-1, ECT2L, CTD-3006G17.2, RP11-381O7.3, TEX10, AL354822.1, GP6, RP11-507M3.1, ZFYVE26, C2CD3, TM4SF20, SLC5A9, AFG1L, AC007040.11, RP11-797J4.1, FER, C2orf81, BTBD18, ANKRD36B,
XX-CR54.1, THADA, CRIPTO, GTSF1, IGHVII-28-2, BMS1P4, KLLN, RP11-571F15.2, KNOP1P2, MYO1F, ETF1P2, POMK, CATIP, RP11-526K21.2, RP11-2I17.1, ZNF891, RP11-497H16.7, APOBEC3G, NOL9, ZNF37A, SPDYE1, CTD-2206N4.4, AC010980.2, GTF2IP11, TFPI,
REV3L, RHD, PCDHB11, CFP, NOPCHAP1, RP11-72B4.2, MTCYBP14, SPDYE15, AC008686.1, XRCC2, C4orf17, SLC22A11, SNX29P1, ENPP6, ENPP7P8, FAM106A, PLET1, ABHD1, RAD51B, CTD-3105H18.18, DCDC2B, TBC1D7, MTO1, CFLAR, SPATA1,
LILRA2, FADS6, CALHM5, FER1L5, PCDHA9, RP11-462B18.1, MORN1, IGFL2, RP11-646I6.3, BNIP3P28, SMIM8, TRIM73, CYP3A5, RP11-15J10.8, DDX50P1, IZUMO1, ZBTB25, HMGB3P14, RP11-34P1.1, CSPG4P12, PABPC1P11, RP11-188C12.2, ANKRD18B, TBXAS1, AL136097.1,
LCLAT1, EEF1B2P7, TMEM236, NBPF1, HLA-DQA1, ERN2, SRD5A1, GUSBP1, BIN2P1, CPN2, HTR3B, INTU, GPR83, NANOGP5, DCLRE1C, IL21R, ZNF623, EIF2AK2, C4BPA, CD6, SHOC1, ZNF786, LRRC10, RP11-252A24.2, LDHAL6CP

Transcription factor: ZFPM2 (zinc finger protein, FOG family member 2)
